Phenotype: Retinoblastoma
Organism: Homo sapiens
Source: Human Phenotype Ontology gene annotations
A tumor of the eye originating from cells of the retina.
Identifier: HP:0009919
Parent terms: is a Embryonal neoplasm; is a Retinal neoplasm; is a Neuroepithelial neoplasm

Genes with this phenotype in their diseases (3):
- TP53 (tumor protein p53): osteosarcoma (OMIM:259500)
- CHEK2 (checkpoint kinase 2): osteosarcoma (OMIM:259500)
- RB1 (RB transcriptional corepressor 1): Monosomy 13q14 syndrome (ORPHA:1587, frequent); hereditary retinoblastoma (OMIM:180200); osteosarcoma (OMIM:259500)
